# diffuse idiopathic skeletal hyperostosis

Organism: Homo sapiens
Source: Alliance of Genome Resources disease annotations
Evidence codes: IEA electronic annotation

A calcinosis that is the calcification or a bony hardening of ligaments in areas where they attach to your spine.

Associated genes (1):
- SLC29A1 (solute carrier family 29 member 1 (Augustine blood group)): implicated via orthology, IEA based on Slc29a1 (Mmu)

Identifier: DOID:6652
Synonyms: ankylosing vertebral hyperostosis with tylosis; DISH; disseminated idiopathic skeletal hyperostosis; Forestier's Disease; Forestier disease; Forestier Rotes disease
Parent terms: is a calcinosis; is a hyperostosis; is a Spinal Osteophytosis
